Structure: thymus (part 4 of 5)
Species: Mus musculus
Database: Alliance of Genome Resources curated wild-type expression
Identifier: EMAPA:18768
Parent terms: is a hemolymphoid system gland; part of hemolymphoid system; part of immune system
Child terms with annotated genes: thymus medullary core (116); thymus thin fibrous capsule (6); thymus cortex (82); thymus epithelium (21); thymus trabecula (1); thymus lymphoid tissue (1); thymus blood vessel (2)
Aspect: anatomical structure

Genes expressed here, continued:
- Nutf2: (TS28, knock-in reporter) PMID:24194600
- Nxn: (TS28, knock-in reporter) PMID:24194600; (TS28, northern) PMID:9119370
- Oas1d: (TS27, RT-PCR) PMID:17567914
- Oaz1 (ornithine decarboxylase antizyme 1): (TS28, RT-PCR)
- Obox1: (TS27, RNA in situ) PMID:20932939; (TS28, RNA in situ) PMID:20932939
- Obox5: (TS27, RNA in situ) PMID:20932939; (TS28, RNA in situ) PMID:20932939
- Obox6: (TS27, RNA in situ) PMID:20932939; (TS28, RNA in situ) PMID:20932939
- Ocln: (TS28, RT-PCR)
- Odc1: (TS28, knock-in reporter) PMID:24194600
- Ofd1 (OFD1, centriole and centriolar satellite protein): (TS28, RNA in situ) PMID:11179005
- Oga: (TS28, western) PMID:22314054
- Ogdh: (TS28, RT-PCR) PMID:16901643
- Ogt: (TS28, western) PMID:22314054
- Oip5os1: (TS28, RT-PCR) PMID:29887379
- Olr1: (TS28, RT-PCR) PMID:18474940
- Ophn1: (TS24, RNA in situ) PMID:12932438
- Oplah: (TS28, knock-in reporter) PMID:24194600
- Oprd1: (TS28, RT-PCR)
- Osbp: (TS28, RT-PCR) PMID:12215260
- Osbpl10: (TS28, RT-PCR) PMID:12215260
- Osbpl11 (oxysterol binding protein-like 11): (TS28, RT-PCR) PMID:12215260
- Osbpl1a: (TS28, RT-PCR) PMID:12215260
- Osbpl2: (TS28, RT-PCR) PMID:12215260
- Osbpl3: (TS28, RT-PCR) PMID:12215260
- Osbpl5: (TS28, RT-PCR) PMID:12215260; (TS28, RT-PCR) PMID:12102730
- Osbpl6: (TS28, RT-PCR) PMID:12215260
- Osbpl7: (TS28, RT-PCR) PMID:12215260
- Osbpl8: (TS28, RT-PCR) PMID:12215260
- Osbpl9: (TS28, RT-PCR) PMID:12215260
- Osmr: (TS25, RNA in situ) PMID:12049776
- Osr2 (odd-skipped related 2): (TS28, RT-PCR) PMID:23872338
- Ostm1: (TS26, RNA in situ) PMID:12627228; (TS28, RNA in situ) PMID:12627228; 2 more
- Otop1: (TS28, RT-PCR) PMID:12651873
- Otub1: (TS28, western) PMID:34793600
- Otud4: (TS28, knock-in reporter) PMID:24194600
- Otulin: (TS28, western) PMID:27523608
- Otx2: (TS28, RNA in situ) PMID:20932939; (TS27, RNA in situ) PMID:20932939
- Ovol1: (TS28, knock-in reporter) PMID:24194600
- P2rx4: (TS28, knock-in reporter) PMID:24194600
- P2ry13: (TS28, knock-in reporter) PMID:24194600
- P3h1: (TS28, RT-PCR) PMID:19652424
- P3h2: (TS28, RT-PCR) PMID:19652424
- P3h3: (TS28, RT-PCR) PMID:19652424
- Pabpn1: (TS27, RNA in situ) PMID:16033648
- Pabpn1l: (TS28, RT-PCR) PMID:38057116
- Pacsin2 (protein kinase C and casein kinase substrate in neurons 2): (TS28, knock-in reporter) PMID:24194600
- Pafah1b2: (TS28, RT-PCR)
- Pafah1b3: (TS28, RT-PCR)
- Palb2: (TS28, knock-in reporter) PMID:24194600
- Palld: (TS28, RT-PCR) PMID:18924229
- Pam16: (TS28, immunohistochemistry) PMID:12704206
- Paox: (TS28, RT-PCR) PMID:12660232
- Pappa: (TS28, RT-PCR) PMID:21586553
- Paqr7: (TS28, RT-PCR) PMID:18769639; (TS28, knock-in reporter) PMID:24194600
- Pard3: (TS28, knock-in reporter) PMID:24194600
- Parp1: (TS25, RNA in situ) PMID:18069692; (TS26, RNA in situ) PMID:18069692
- Parp11: (TS28, knock-in reporter) PMID:24194600
- Parp14: (TS26, RNA in situ) PMID:18069692
- Parp16: (TS28, knock-in reporter) PMID:24194600
- Parp2: (TS28, northern) PMID:10364231
- Parp8: (TS28, knock-in reporter) PMID:24194600
- Parp9 (poly (ADP-ribose) polymerase family, member 9): (TS25, RNA in situ) PMID:18069692; (TS26, RNA in situ) PMID:18069692
- Parpbp: (TS28, knock-in reporter) PMID:24194600
- Patz1: (TS25, RNA in situ) PMID:22886576; (TS28, knock-in reporter) PMID:24194600; 1 more
- Pawr: (TS28, knock-in reporter) PMID:24194600
- Pax1 (paired box 1): (TS28, northern) PMID:10656775; (TS28, northern) PMID:8565834; 5 more
- Pax5: (TS26, RT-PCR) PMID:14512296; (TS28, RNA in situ) PMID:20932939; 1 more
- Pax9: (TS28, RNase protection) PMID:7649395; (TS28, northern) PMID:7649395
- Paxbp1: (TS28, RT-PCR) PMID:12466854
- Paxx: (TS28, western) PMID:27798842; (TS28, western) PMID:29077092
- Pbx2: (TS27, RNA in situ) PMID:20932939; (TS28, RNA in situ) PMID:20932939
- Pcbp3: (TS28, RT-PCR) PMID:12466854
- Pcdh1: (TS25, RNA in situ) PMID:18729229; (TS28, RNA in situ) PMID:18729229
- Pcdh18: (TS28, knock-in reporter) PMID:24194600
- Pcgf1: (TS28, knock-in reporter) PMID:24194600
- Pcgf6 (polycomb group ring finger 6): (TS28, western) PMID:12167161
- Pcna: (TS28, northern) PMID:10891596; (TS28, western) PMID:20807801
- Pcnt (pericentrin (kendrin)): (TS28, RT-PCR) PMID:8124707; (TS28, RT-PCR) PMID:12466854
- Pcnx3 (pecanex homolog 3): (TS28, knock-in reporter) PMID:24194600
- Pcp4: (TS28, RT-PCR) PMID:12466854
- Pcsk5: (TS28, knock-in reporter) PMID:24194600
- Pctp: (TS28, RNase protection) PMID:8645232
- Pcx: (TS28, knock-in reporter) PMID:24194600
- Pcyt1a: (TS28, RT-PCR) PMID:12842190
- Pcyt1b: (TS28, RT-PCR) PMID:12842190
- Pde1b: (TS28, RT-PCR)
- Pde1c: (TS28, RT-PCR)
- Pde7a: (TS28, RT-PCR) PMID:11027622
- Pdgfa: (TS28, knock-in reporter) PMID:25166724; (TS25, knock-in reporter) PMID:25166724; 1 more
- Pdgfra: (TS27, RT-PCR) PMID:30654933; (TS28, immunohistochemistry) PMID:23499552
- Pdia3: (TS28, RT-PCR)
- Pdk1: (TS28, knock-in reporter) PMID:24194600
- Pdk4: (TS27, RT-PCR) PMID:22154759; (TS28, RT-PCR) PMID:22154759; 1 more
- Pdpk1 (3-phosphoinositide dependent protein kinase 1): (TS25, RNA in situ) PMID:12711546
- Pdpn: (TS27, immunohistochemistry) PMID:17628549; (TS24, immunohistochemistry) PMID:17628549; 1 more
- Pds5b: (TS28, RT-PCR) PMID:17652350
- Pdx1: (TS28, RT-PCR)
- Pdxk (pyridoxal (pyridoxine, vitamin B6) kinase): (TS28, RT-PCR) PMID:12466854
- Pdzd8: (TS28, knock-in reporter) PMID:24194600
- Pdzk1: (TS27, RT-PCR) PMID:17567914
- Pecam1: (TS28, immunohistochemistry) PMID:23499552; (TS28, immunohistochemistry) PMID:17628549; 3 more
- Peg10: (TS28, RT-PCR) PMID:15716091
- Peli1: (TS28, knock-in reporter) PMID:24194600
- Peli2: (TS28, northern) PMID:12370331
- Penk: (TS28, RT-PCR); (TS25, RNA in situ) PMID:8603595; 1 more
- Pepd: (TS28, RT-PCR)
- Per1: (TS28, RNA in situ) PMID:20932939
- Pfdn6: (TS28, RT-PCR) PMID:15112104; (TS28, knock-in reporter) PMID:24194600
- Pfkl: (TS28, RT-PCR) PMID:12466854
- Pfn1: (TS28, northern) PMID:7720072; (TS28, western) PMID:11274401
- Pfn2: (TS28, western) PMID:11274401
- Pglyrp3: (TS28, RT-PCR) PMID:15177568
- Pglyrp4: (TS28, RT-PCR) PMID:15177568
- Pgr: (TS28, RNA in situ) PMID:20932939; (TS27, RNA in situ) PMID:20932939
- Phc1: (TS28, RT-PCR) PMID:20932939; (TS28, western) PMID:9571155; 1 more
- Phc3: (TS28, knock-in reporter) PMID:24194600
- Phf14: (TS28, northern) PMID:22730381
- Phf6 (PHD finger protein 6): (TS28, immunohistochemistry) PMID:17698420; (TS26, immunohistochemistry) PMID:17698420; 1 more
- Phkg2: (TS28, knock-in reporter) PMID:24194600
- Phlda3: (TS28, northern) PMID:10594239; (TS28, RT-PCR) PMID:10594239
- Phox2a: (TS28, RNA in situ) PMID:20932939; (TS27, RNA in situ) PMID:20932939
- Phpt1: (TS28, knock-in reporter) PMID:24194600
- Phtf1: (TS28, knock-in reporter) PMID:24194600
- Phyh: (TS27, northern) PMID:10686344; (TS26, northern) PMID:10686344; 1 more
- Phyhip (phytanoyl-CoA hydroxylase interacting protein): (TS27, northern) PMID:10686344; (TS26, northern) PMID:10686344; 1 more
- Pibf1: (TS28, knock-in reporter) PMID:24194600
- Picalm: (TS28, western) PMID:25552701
- Pif1: (TS28, northern) PMID:17130244
- Pigh: (TS28, knock-in reporter) PMID:24194600
- Pigm: (TS28, knock-in reporter) PMID:24194600
- Pigp: (TS28, RT-PCR) PMID:12466854
- Pim1: (TS28, northern) PMID:9294606; (TS28, northern) PMID:15199164; 1 more
- Pim2: (TS28, northern) PMID:9294606; (TS28, northern) PMID:15199164; 1 more
- Pim3: (TS25, RNA in situ) PMID:10713710; (TS28, northern) PMID:15199164
- Pimreg (PICALM interacting mitotic regulator): (TS28, northern) PMID:19383357
- Pink1: (TS28, knock-in reporter) PMID:24194600
- Pip4k2c (phosphatidylinositol-5-phosphate 4-kinase, type II, gamma): (TS28, knock-in reporter) PMID:24194600
- Pip5k1c: (TS28, knock-in reporter) PMID:24194600
- Pitrm1: (TS28, RT-PCR) PMID:19877269
- Pitx2: (TS28, RNA in situ) PMID:20932939; (TS27, RNA in situ) PMID:20932939
- Pitx3: (TS28, knock-in reporter) PMID:24194600
- Piwil1: (TS28, northern) PMID:11578866
- Pkdcc: (TS28, northern) PMID:19097194
- Pknox1 (Pbx/knotted 1 homeobox): (TS28, RNase protection) PMID:10381567
- Pkp4: (TS28, knock-in reporter) PMID:24194600
- Pla2g12a: (TS28, RT-PCR) PMID:11278438
- Pla2g2c: (TS28, RT-PCR)
- Pla2g2d: (TS28, northern) PMID:10383420
- Pla2g7: (TS28, RT-PCR) PMID:19164599
- Plat: (TS28, knock-in reporter) PMID:24194600
- Plcb2: (TS28, knock-in reporter) PMID:24194600
- Plcb4: (TS28, knock-in reporter) PMID:24194600
- Plce1: (TS28, RT-PCR) PMID:11146508
- Plcg1: (TS28, RT-PCR)
- Plet1 (placenta expressed transcript 1): (TS28, immunohistochemistry) PMID:18195351
- Plk1: (TS28, northern) PMID:21772266; (TS28, western) PMID:21772266
- Plp1: (TS28, RT-PCR) PMID:11746780; (TS28, RT-PCR) PMID:9253653; 1 more
- Plpp6: (TS28, knock-in reporter) PMID:24194600
- Plrg1 (pleiotropic regulator 1): (TS28, northern) PMID:19307306
- Plxna1: (TS27, northern) PMID:8806667
- Pmaip1: (TS28, RT-PCR) PMID:24013501
- Pmf1: (TS24, RNA in situ) PMID:15226823
- Pml (promyelocytic leukemia): (TS27, RNA in situ) PMID:20932939; (TS28, RT-PCR)
- Pnn: (TS24, RNA in situ) PMID:16427813; (TS28, northern) PMID:16427813; 1 more
- Pno1: (TS27, RNA in situ) PMID:23029399; (TS26, RNA in situ) PMID:23029399; 3 more
- Pnoc: (TS28, RT-PCR)
- Pogz: (TS28, western) PMID:29898395
- Polb (polymerase (DNA directed), beta): (TS26, RT-PCR) PMID:11470151
- Pold2: (TS28, knock-in reporter) PMID:24194600
- Polh: (TS28, northern) PMID:10871396
- Pomc: (TS28, RT-PCR) PMID:21050473
- Pomt1: (TS28, northern) PMID:15383666
- Pomt2: (TS28, northern) PMID:15383666
- Pon1: (TS28, RT-PCR)
- Pon2: (TS28, RT-PCR)
- Pon3 (paraoxonase 3): (TS28, RT-PCR)
- Pou2af1 (POU domain, class 2, associating factor 1): (TS28, RT-PCR); (TS28, RT-PCR) PMID:20932939
- Pou2f1: (TS28, RNase protection) PMID:8441632; (TS28, RNA in situ) PMID:20932939
- Pou2f2: (TS28, northern) PMID:1550677
- Pou2f3: (TS28, knock-in reporter) PMID:24194600
- Pou3f2: (TS28, RT-PCR) PMID:20932939; (TS27, RNA in situ) PMID:20932939
- Pou5f1: (TS28, RNase protection) PMID:1972777; (TS28, northern) PMID:12787504; 2 more
- Ppara (peroxisome proliferator activated receptor alpha): (TS25, RT-PCR) PMID:22154759; (TS28, western) PMID:22154759; 2 more
- Ppard: (TS28, western) PMID:22154759; (TS27, RT-PCR) PMID:22154759; 3 more
- Pparg: (TS28, western) PMID:22154759; (TS27, RT-PCR) PMID:22154759; 3 more
- Ppbp: (TS28, knock-in reporter) PMID:24194600
- Ppfibp2: (TS28, RT-PCR) PMID:9199242; (TS28, northern) PMID:9199242
- Ppia: (TS28, RT-PCR) PMID:17611540
- Ppm1d: (TS28, RT-PCR) PMID:10756097
- Ppm1f: (TS28, RT-PCR)
- Ppm1g: (TS28, RT-PCR); (TS28, northern) PMID:8649829; 1 more
- Ppox: (TS28, RT-PCR)
- Ppp1r11: (TS28, RT-PCR) PMID:17342733; (TS28, northern) PMID:17342733
- Ppp1r14b: (TS25, RNA in situ) PMID:8670283; (TS28, RNA in situ) PMID:8670283
- Ppp1r15a: (TS28, northern) PMID:12824288
- Ppp1r16b: (TS28, northern) PMID:12638124
- Ppp1r35: (TS28, knock-in reporter) PMID:24194600
- Ppp1r3b: (TS28, northern) PMID:16949035
- Ppp1r9a: (TS28, northern) PMID:12840045
- Ppp1r9b: (TS28, knock-in reporter) PMID:24194600
- Ppp2r5a: (TS28, northern) PMID:15095873
- Ppp2r5b: (TS28, northern) PMID:15095873
- Ppp2r5c: (TS28, northern) PMID:15095873
- Ppp2r5d (protein phosphatase 2, regulatory subunit B', delta): (TS28, northern) PMID:15095873
- Ppp2r5e: (TS28, northern) PMID:15095873
- Ppp6r2: (TS28, knock-in reporter) PMID:24194600
- Prdm14: (TS28, RT-PCR) PMID:19043588
- Prdm15: (TS28, RT-PCR) PMID:12466854
- Prdm6: (TS28, northern) PMID:16537907
- Prdx2 (peroxiredoxin 2): (TS28, RT-PCR)
- Prdx3: (TS28, RT-PCR)
- Prelid1: (TS28, northern) PMID:22666421
- Prelp: (TS28, knock-in reporter) PMID:24194600
- Prg2: (TS28, RT-PCR) PMID:10770291
- Prg3: (TS28, RT-PCR) PMID:10770291; (TS28, knock-in reporter) PMID:24194600
- Prickle1: (TS28, RT-PCR) PMID:17868671
- Prickle2: (TS28, RT-PCR) PMID:17868671
- Prkab1: (TS28, knock-in reporter) PMID:24194600
- Prkaca: (TS28, RT-PCR)
- Prkacb: (TS28, RT-PCR)
- Prkar1b: (TS28, RT-PCR)
- Prkar2a: (TS28, RT-PCR)
- Prkca: (TS28, RT-PCR)
- Prkcd: (TS28, RT-PCR)
- Prkcg (protein kinase C, gamma): (TS28, RT-PCR); (TS28, RT-PCR) PMID:18603407
- Prkch (protein kinase C, eta): (TS28, knock-in reporter) PMID:24194600; (TS28, RT-PCR)
- Prkci: (TS24, RNA in situ) PMID:16931174
- Prkcq: (TS28, knock-in reporter) PMID:24194600; (TS28, RT-PCR)
- Prkcsh: (TS28, knock-in reporter) PMID:24194600
- Prkcz: (TS28, RT-PCR)
- Prkd1: (TS26, RNA in situ) PMID:16377259
- Prkd2: (TS26, RNA in situ) PMID:16377259
- Prkd3: (TS26, RNA in situ) PMID:16377259
- Prlr: (TS27, RT-PCR) PMID:8766947; (TS26, RT-PCR) PMID:8766947
- Prmt2: (TS28, RT-PCR) PMID:12466854
- Prokr2: (TS28, RT-PCR) PMID:12617826
- Prpf38b: (TS28, knock-in reporter) PMID:24194600
- Prpf6: (TS28, knock-in reporter) PMID:24194600
- Prr15l: (TS28, knock-in reporter) PMID:24194600
- Prrx1: (TS27, RNA in situ) PMID:20932939; (TS28, RNA in situ) PMID:20932939
- Prss16: (TS28, knock-in reporter) PMID:24194600
- Prss34: (TS28, RT-PCR) PMID:14583634
- Prss8: (TS28, RT-PCR) PMID:20152175
- Prune1 (prune exopolyphosphatase): (TS28, knock-in reporter) PMID:24194600
- Psap: (TS28, RT-PCR)
- Psd2: (TS28, RT-PCR) PMID:16707115
- Psd3: (TS28, RT-PCR) PMID:16707115
- Psd4: (TS28, RT-PCR) PMID:16707115
- Psen1: (TS28, knock-in reporter) PMID:24194600; (TS28, RT-PCR)
- Pskh1: (TS28, knock-in reporter) PMID:24194600
- Psmb11: (TS28, RT-PCR) PMID:28336912
- Psmc1 (protease (prosome, macropain) 26S subunit, ATPase 1): (TS28, RT-PCR)
- Psmc5: (TS28, northern) PMID:9173976
- Psmd5: (TS28, knock-in reporter) PMID:24194600
- Psme1: (TS28, knock-in reporter) PMID:24194600
- Psme2: (TS28, RT-PCR) PMID:11345588
- Psmf1: (TS28, knock-in reporter) PMID:24194600
- Psmg1 (proteasome (prosome, macropain) assembly chaperone 1): (TS28, RT-PCR) PMID:12466854
- Ptbp1: (TS27, RNA in situ) PMID:16033648
- Ptcd3: (TS28, knock-in reporter) PMID:24194600
- Ptch1: (TS28, RT-PCR) PMID:10981962
- Ptch2: (TS28, RT-PCR)
- Ptcra: (TS24, RT-PCR) PMID:10925280; (TS26, RT-PCR) PMID:10925280; 1 more
- Pten: (TS28, northern) PMID:9799734
- Ptgdr: (TS28, RT-PCR); (TS28, knock-in reporter) PMID:24194600
- Ptger1 (prostaglandin E receptor 1 (subtype EP1)): (TS28, RT-PCR)
- Ptger2: (TS28, RT-PCR)
- Ptger3: (TS28, RT-PCR)
- Ptgir: (TS28, RT-PCR)
- Ptgs2: (TS28, immunohistochemistry) PMID:10330429; (TS28, western) PMID:10330429
- Pth: (TS26, RT-PCR) PMID:21203493; (TS24, RT-PCR) PMID:21203493; 3 more
- Ptk2: (TS28, RT-PCR)
- Ptk7: (TS28, northern) PMID:15019986
- Ptma: (TS28, knock-in reporter) PMID:24194600; (TS26, RNA in situ) PMID:8866647
- Ptms: (TS28, knock-in reporter) PMID:24194600
- Ptn: (TS28, RT-PCR) PMID:9325176; (TS28, RT-PCR)
- Ptp4a1: (TS26, RNA in situ) PMID:10194868
- Ptp4a3: (TS28, western) PMID:23555575
- Ptpmt1: (TS28, RT-PCR) PMID:15247229; (TS28, RT-PCR) PMID:21986498
- Ptpn11: (TS28, RT-PCR)
- Ptpn14: (TS28, knock-in reporter) PMID:24194600
- Ptpn18: (TS25, RNA in situ) PMID:8977243; (TS28, northern) PMID:8977243; 2 more
- Ptpn2: (TS28, northern) PMID:1731319
- Ptpn4: (TS28, RT-PCR) PMID:19107198
- Ptprc (protein tyrosine phosphatase receptor type C): (TS28, RT-PCR) PMID:11476574; (TS28, immunohistochemistry) PMID:17683113; 3 more
- Ptprcap: (TS28, northern) PMID:7957956; (TS28, RNA in situ) PMID:7957956
- Ptpro: (TS28, northern) PMID:7592997; (TS28, RT-PCR)
- Ptprs: (TS27, northern) PMID:7529177
- Ptprv (protein tyrosine phosphatase receptor type V): (TS28, RNase protection) PMID:8951793; (TS28, northern) PMID:8951793; 1 more
- Pts: (TS28, knock-in reporter) PMID:24194600
- Pttg1ip: (TS28, RT-PCR) PMID:12466854
- Pum2: (TS28, knock-in reporter) PMID:24194600
- Pvalb: (TS28, RT-PCR)
- Pwp2: (TS28, RT-PCR) PMID:12466854
- Pxn: (TS28, western) PMID:9712867; (TS28, RT-PCR) PMID:9712867
- Pycard: (TS28, northern) PMID:11139337
- Pygo2: (TS28, northern) PMID:15234002; (TS28, knock-in reporter) PMID:24194600
- R3hcc1l: (TS28, knock-in reporter) PMID:24194600
- R3hdm1 (R3H domain containing 1): (TS28, knock-in reporter) PMID:24194600
- Rab11b: (TS28, RT-PCR) PMID:15112104
- Rab11fip3: (TS28, RT-PCR) PMID:17089410
- Rab11fip4: (TS28, RT-PCR) PMID:17089410
- Rab11fip5: (TS28, knock-in reporter) PMID:24194600
- Rab27b: (TS28, knock-in reporter) PMID:24194600
- Rab3ip (RAB3A interacting protein): (TS28, knock-in reporter) PMID:24194600
- Rab40c: (TS28, knock-in reporter) PMID:24194600
- Rabac1: (TS28, knock-in reporter) PMID:24194600
- Rabep1: (TS28, RT-PCR) PMID:12119113
- Rabgap1l: (TS28, northern) PMID:10585558
- Rabggtb: (TS28, northern) PMID:7544156
- Rabl6 (RAB, member RAS oncogene family-like 6): (TS28, knock-in reporter) PMID:24194600
- Rad1: (TS28, knock-in reporter) PMID:24194600
- Rad21 (RAD21 cohesin complex component): (TS28, RT-PCR)
- Rad50: (TS26, northern) PMID:8910585; (TS27, northern) PMID:8910585
- Rad51: (TS28, northern) PMID:8602360
- Rad51d: (TS28, RT-PCR) PMID:12383505
- Raf1: (TS24, northern) PMID:1690378; (TS28, RT-PCR) PMID:12133899; 1 more
- Rag1: (TS24, RT-PCR) PMID:12001065; (TS24, RT-PCR) PMID:9619371; 10 more
- Rag2: (TS26, RT-PCR) PMID:9619371; (TS24, RT-PCR) PMID:9619371; 3 more
- Rai1: (TS28, northern) PMID:7476016; (TS28, knock-in reporter) PMID:17517686
- Ran: (TS25, RNA in situ) PMID:20028981; (TS28, RNA in situ) PMID:20028981
- Ranbp2: (TS28, RT-PCR) PMID:11353387; (TS28, knock-in reporter) PMID:24194600
- Rap1a: (TS28, western) PMID:16382154
- Rap2b (RAP2B, member of RAS oncogene family): (TS28, knock-in reporter) PMID:24194600
- Rapgef1: (TS28, RT-PCR) PMID:39141165; (TS28, knock-in reporter) PMID:24194600
- Rara: (TS28, RT-PCR); (TS28, RNA in situ) PMID:20932939; 1 more
- Rarg: (TS28, RNA in situ) PMID:20932939; (TS27, RNA in situ) PMID:20932939; 1 more
- Rasa1: (TS28, knock-in reporter) PMID:24194600
- Rasa3: (TS28, knock-in reporter) PMID:24194600
- Rasd1 (RAS, dexamethasone-induced 1): (TS28, knock-in reporter) PMID:24194600
- Rassf10: (TS28, RT-PCR) PMID:32047266; (TS26, RT-PCR) PMID:32047266; 1 more
- Rassf8: (TS28, knock-in reporter) PMID:24194600
- Rax: (TS27, RNA in situ) PMID:20932939; (TS28, RNA in situ) PMID:20932939
- Rb1: (TS28, northern) PMID:2671991; (TS24, RNA in situ) PMID:9150384; 1 more
- Rbbp4: (TS28, RNase protection) PMID:7503932
- Rbbp7 (retinoblastoma binding protein 7, chromatin remodeling factor): (TS28, RNase protection) PMID:7503932
- Rbl1: (TS27, northern) PMID:7490090; (TS26, northern) PMID:7490090
- Rbl2: (TS28, knock-in reporter) PMID:24194600
- Rbm10: (TS27, RNA in situ) PMID:16033648
- Rbm11: (TS28, RT-PCR) PMID:12466854
- Rbm15: (TS27, RNA in situ) PMID:16033648
- Rbm22: (TS28, knock-in reporter) PMID:24194600
- Rbm38: (TS27, RNA in situ) PMID:16033648
- Rbm39: (TS27, RNA in situ) PMID:16033648
- Rbm4b: (TS28, knock-in reporter) PMID:24194600
- Rbms1: (TS28, knock-in reporter) PMID:24194600
- Rbmx (RNA binding motif protein, X chromosome): (TS27, RNA in situ) PMID:16033648
- Rbp4: (TS28, knock-in reporter) PMID:24194600
- Rcan1: (TS28, RT-PCR) PMID:12466854; (TS28, RT-PCR) PMID:25783055; 2 more
- Rcan2: (TS24, RT-PCR) PMID:25783055; (TS28, RT-PCR) PMID:25783055
- Rcan3: (TS24, RT-PCR) PMID:25783055; (TS28, RT-PCR) PMID:25783055
- Rcc2: (TS28, knock-in reporter) PMID:24194600
- Rdx: (TS28, knock-in reporter) PMID:24194600
- Reg3g: (TS26, RNA in situ) PMID:21681751; (TS28, RNA in situ) PMID:21681751; 1 more
- Rela: (TS27, western) PMID:12717433; (TS26, western) PMID:12717433
- Rer1: (TS28, knock-in reporter) PMID:24194600
- Resp18: (TS28, knock-in reporter) PMID:24194600
- Ret: (TS28, RT-PCR) PMID:12884298; (TS28, RT-PCR) PMID:25839327; 1 more
- Retsat: (TS28, knock-in reporter) PMID:24194600
- Rev3l: (TS28, knock-in reporter) PMID:24194600
- Rffl: (TS28, RT-PCR) PMID:12383505
- Rfx7: (TS28, knock-in reporter) PMID:24194600
- Rgl2: (TS28, RT-PCR) PMID:15112104; (TS28, RT-PCR)
- Rgp1: (TS28, knock-in reporter) PMID:24194600
- Rgs13: (TS28, northern) PMID:12193720
- Rgs2: (TS28, RT-PCR)
- Rgs3 (regulator of G-protein signaling 3): (TS28, northern) PMID:12036301
- Rgs4: (TS28, RT-PCR); (TS28, knock-in reporter)
- Rgs5: (TS28, knock-in reporter); (TS28, knock-in reporter) PMID:24194600; 1 more
- Rhbdd2: (TS28, northern) PMID:23386608
- Rhbdf1: (TS28, knock-in reporter) PMID:24194600
- Rhbdl3: (TS28, knock-in reporter) PMID:24194600
- Rhobtb2: (TS28, northern) PMID:12426103
- Rhod: (TS28, RT-PCR)
- Rhox4b: (TS28, RT-PCR) PMID:14648851; (TS27, RT-PCR) PMID:14648851
- Ric8a: (TS28, knock-in reporter) PMID:24194600
- Ric8b: (TS28, knock-in reporter) PMID:24194600
- Rida: (TS28, RT-PCR)
- Rilpl2: (TS28, knock-in reporter) PMID:24194600
- Rimkla: (TS28, RT-PCR) PMID:21454531; (TS28, northern) PMID:21454531
- Rimklb: (TS28, knock-in reporter) PMID:24194600
- Rimoc1 (RAB7A interacting MON1-CCZ1 complex subunit 1): (TS28, knock-in reporter) PMID:24194600
- Rin3: (TS28, knock-in reporter) PMID:24194600
- Ring1: (TS28, RT-PCR) PMID:15112104
- Rint1: (TS28, knock-in reporter) PMID:24194600
- Ripk1: (TS28, western) PMID:31519886
- Ripk3: (TS28, western) PMID:25575566; (TS28, western) PMID:31519886
- Ripk4 (receptor-interacting serine-threonine kinase 4): (TS28, RT-PCR) PMID:12466854
- Rln1: (TS28, knock-in reporter) PMID:24194600
- Rln3: (TS28, knock-in reporter) PMID:24194600
- Rnase1: (TS28, RT-PCR)
- Rnaset2b: (TS28, knock-in reporter) PMID:24194600
- Rnf10: (TS28, knock-in reporter) PMID:24194600
- Rnf121: (TS28, knock-in reporter) PMID:24194600
- Rnf13: (TS28, knock-in reporter) PMID:24194600
- Rnf133: (TS28, knock-in reporter) PMID:24194600
- Rnf166: (TS28, western) PMID:33130818; (TS28, RT-PCR) PMID:33130818
- Rnf180: (TS28, northern) PMID:18363970
- Rnf183: (TS28, knock-in reporter) PMID:24194600
- Rnf186: (TS28, knock-in reporter) PMID:24194600
- Rnf20: (TS28, knock-in reporter) PMID:24194600
- Rnf25: (TS28, knock-in reporter) PMID:24194600
- Rnf31: (TS28, RT-PCR) PMID:11345588; (TS25, RNA in situ) PMID:14678832
- Rnps1: (TS27, RNA in situ) PMID:16033648
- Rorc: (TS25, immunohistochemistry) PMID:22425250; (TS28, RT-PCR) PMID:20932939; 2 more
- Rpl10a: (TS28, northern) PMID:7609734
- Rpl24: (TS28, western) PMID:19273598; (TS28, northern) PMID:19273598
- Rpl7a (ribosomal protein L7A): (TS28, western) PMID:19273598
- Rpl7l1: (TS28, knock-in reporter) PMID:24194600
- Rprd1b: (TS28, western) PMID:22264791
- Rps18: (TS28, RT-PCR) PMID:15112104
- Rps28: (TS28, RT-PCR) PMID:15112104
- Rps29: (TS28, RT-PCR)
- Rps4x: (TS28, RT-PCR)
- Rps5: (TS28, RT-PCR) PMID:12466854
- Rps6: (TS28, western) PMID:19273598
- Rps6ka3: (TS25, RNA in situ) PMID:12711546
- Rps6kl1: (TS28, knock-in reporter) PMID:24194600
- Rpsa: (TS28, RT-PCR)
- Rrad: (TS28, knock-in reporter) PMID:24194600
- Rras: (TS28, RT-PCR)
- Rras2: (TS28, RT-PCR) PMID:22535521; (TS24, knock-in reporter) PMID:22535521
- Rrbp1: (TS28, northern) PMID:11167022
- Rrm1: (TS28, knock-in reporter) PMID:24194600
- Rrp1: (TS28, RT-PCR) PMID:12466854
- Rrp15: (TS28, RNA in situ) PMID:17163456; (TS27, RNA in situ) PMID:17163456; 1 more
- Rrp1b: (TS28, RT-PCR) PMID:12466854
- Rrp8: (TS28, knock-in reporter) PMID:24194600
- Rsbn1: (TS28, knock-in reporter) PMID:24194600
- Rsph1: (TS28, RT-PCR) PMID:12466854
- Rspo4: (TS25, RNA in situ) PMID:17035101
- Rtkn: (TS28, RT-PCR)
- Rtl1: (TS28, RT-PCR) PMID:15716091
- Rtl3: (TS28, RT-PCR) PMID:15716091
- Rtl4: (TS28, RT-PCR) PMID:15716091
- Rtl5: (TS28, RT-PCR) PMID:15716091
- Rtl6: (TS28, RT-PCR) PMID:15716091
- Rtl9: (TS28, RT-PCR) PMID:15716091
- Rtn1: (TS28, immunohistochemistry) PMID:33542915
- Rtn4ip1: (TS28, knock-in reporter) PMID:24194600
- Rtraf: (TS28, knock-in reporter) PMID:24194600
- Rufy3: (TS28, knock-in reporter) PMID:24194600
- Runx1 (runt related transcription factor 1): (TS24, RNA in situ) PMID:7862157; (TS28, RT-PCR) PMID:12665593; 9 more
- Runx2 (runt related transcription factor 2): (TS24, RNA in situ) PMID:7862157; (TS28, RT-PCR) PMID:15225881; 5 more
- Runx3: (TS28, nuclease S1) PMID:11483356; (TS28, knock-in reporter) PMID:24194600
- Rwdd2b: (TS28, RT-PCR) PMID:12466854
- Rxfp4: (TS28, knock-in reporter) PMID:24194600
- Rxra: (TS28, RT-PCR) PMID:20932939
- Rxrb: (TS28, RT-PCR) PMID:15112104
- Rxrg: (TS28, RNA in situ) PMID:20932939; (TS28, RT-PCR) PMID:20932939; 1 more
- Rybp: (TS28, northern) PMID:26110923
- Ryk: (TS28, northern) PMID:8034026; (TS28, northern) PMID:1334548; 1 more
- S100a11: (TS28, northern) PMID:10497345
- S100a6: (TS28, knock-in reporter) PMID:24194600
- S100b: (TS24, immunohistochemistry) PMID:19679874; (TS28, RT-PCR) PMID:12466854
- S1pr1: (TS28, northern) PMID:9931453; (TS28, northern) PMID:11443127
- S1pr2: (TS28, northern) PMID:11443127; (TS28, northern) PMID:9931453
- S1pr3: (TS28, northern) PMID:11443127; (TS28, northern) PMID:9931453
- S1pr4: (TS28, RT-PCR); (TS28, northern) PMID:11443127
- Saa3 (serum amyloid A 3): (TS28, knock-in reporter) PMID:24194600
- Sacm1l: (TS28, knock-in reporter) PMID:24194600
- Samd1 (sterile alpha motif domain containing 1): (TS24, RT-PCR) PMID:36810619; (TS26, RT-PCR) PMID:36810619
- Samd9l: (TS28, knock-in reporter) PMID:24194600; (TS28, RT-PCR) PMID:21412262
- Sars1: (TS28, knock-in reporter) PMID:24194600
- Sart1: (TS28, knock-in reporter) PMID:24194600
- Sart3: (TS28, northern) PMID:10761712; (TS27, northern) PMID:10761712; 2 more
- Satb1: (TS28, knock-in reporter) PMID:24194600
- Scaf4 (SR-related CTD-associated factor 4): (TS28, RT-PCR) PMID:12466854
- Scamp5: (TS28, knock-in reporter) PMID:24194600
- Scara5: (TS28, immunohistochemistry) PMID:23499552
- Scarb1 (scavenger receptor class B, member 1): (TS28, knock-in reporter) PMID:24194600
- Scg2: (TS28, knock-in reporter) PMID:24194600
- Scin: (TS28, western) PMID:9819354
- Scn11a: (TS28, RT-PCR)
- Scn8a: (TS28, RT-PCR) PMID:9295353
- Scn9a: (TS28, RT-PCR)
- Sco1: (TS28, northern) PMID:20864674
- Sco2: (TS28, northern) PMID:20864674
- Sdc4 (syndecan 4): (TS28, knock-in reporter) PMID:24194600
- Sdf4: (TS28, RT-PCR)
- Sdha: (TS28, knock-in reporter) PMID:24194600
- Sdhaf1: (TS28, knock-in reporter) PMID:24194600
- Sds: (TS28, RT-PCR) PMID:15757516
- Sdsl: (TS28, RT-PCR) PMID:15757516
- Selenoh: (TS28, northern) PMID:17337453
- Sem1: (TS28, RT-PCR)
- Sema3a: (TS28, RT-PCR) PMID:25839327
- Sema3c (sema domain, immunoglobulin domain (Ig), short basic domain, secreted, (semaphorin) 3C): (TS28, RT-PCR) PMID:25839327
- Sema3d: (TS28, RT-PCR) PMID:25839327
- Sema3e: (TS28, RT-PCR) PMID:25839327
- Sema3f: (TS28, knock-in reporter) PMID:24194600
- Sema4d (sema domain, immunoglobulin domain (Ig), transmembrane domain (TM) and short cytoplasmic domain, (semaphorin) 4D): (TS28, western) PMID:8969198; (TS28, RNase protection) PMID:8969198
- Sema5a (sema domain, seven thrombospondin repeats (type 1 and type 1-like), transmembrane domain (TM) and short cytoplasmic domain, (semaphorin) 5A): (TS28, knock-in reporter); (TS28, RT-PCR)
- Sema6c: (TS28, RT-PCR)
- Sema6d: (TS28, northern) PMID:14715272
- Sephs2: (TS28, northern) PMID:8986768
- Septin6: (TS28, knock-in reporter) PMID:24194600
- Serpina4-ps1: (TS26, northern) PMID:9611252
- Serpinb11: (TS28, RT-PCR) PMID:17562709
- Serpinb12: (TS28, knock-in reporter) PMID:24194600
- Serpinb2: (TS28, immunohistochemistry) PMID:8902998; (TS28, knock-in reporter) PMID:24194600; 1 more
- Serpinb3c: (TS28, RT-PCR) PMID:9828132
- Serpine2: (TS28, northern) PMID:8306878; (TS28, western) PMID:8306878
- Sesn1: (TS28, knock-in reporter) PMID:24194600
- Set: (TS28, northern) PMID:1630450; (TS26, RNA in situ) PMID:10847589
- Setd4: (TS28, RT-PCR) PMID:12466854
- Sez6: (TS28, RT-PCR) PMID:9073173
- Sf3b1: (TS28, northern) PMID:11252167
- Sfmbt1: (TS28, northern) PMID:10806358
- Sfpq: (TS27, RNA in situ) PMID:16033648
- Sgk1: (TS24, RNA in situ) PMID:11335130
- Sgpl1: (TS28, knock-in reporter) PMID:24194600; (TS26, immunohistochemistry) PMID:23041657
- Sh2d7: (TS28, knock-in reporter) PMID:24194600
- Sh3bgr (SH3-binding domain glutamic acid-rich protein): (TS28, RT-PCR) PMID:12466854
- Sh3tc2: (TS28, knock-in reporter) PMID:24194600
- Shc3 (src homology 2 domain-containing transforming protein C3): (TS28, RT-PCR)
- Shh: (TS28, immunohistochemistry) PMID:10981962; (TS28, RT-PCR) PMID:10981962
- Shox2: (TS28, RNA in situ) PMID:20932939; (TS27, RNA in situ) PMID:20932939
- Siae: (TS28, northern) PMID:8662838
- Siah1a: (TS28, northern) PMID:8404535
- Siah2: (TS28, northern) PMID:8404535
- Siglec15 (sialic acid binding Ig-like lectin 15): (TS28, RT-PCR) PMID:30833750
- Siglece: (TS28, northern) PMID:11171044
- Sigmar1: (TS28, northern) PMID:14622179
- Sik1 (salt inducible kinase 1): (TS28, knock-in reporter) PMID:24194600; (TS28, RT-PCR) PMID:12466854
- Sipa1: (TS28, northern) PMID:7799964; (TS26, northern) PMID:7799964
- Sipa1l1: (TS28, knock-in reporter) PMID:24194600
- Sirt1: (TS28, knock-in reporter) PMID:24194600; (TS28, RT-PCR) PMID:14706864
- Six1: (TS28, RNA in situ) PMID:20932939; (TS26, knock-in reporter) PMID:12834866; 1 more
- Six2: (TS28, RNA in situ) PMID:20932939; (TS27, RNA in situ) PMID:20932939
- Six5: (TS28, RT-PCR) PMID:9158137
- Six6 (sine oculis-related homeobox 6): (TS28, RNA in situ) PMID:20932939; (TS27, RNA in situ) PMID:20932939
- Skil: (TS27, RT-PCR) PMID:12861029; (TS25, RT-PCR) PMID:12861029; 1 more
- Skint1: (TS28, RT-PCR) PMID:18408721
- Skint10: (TS28, RT-PCR) PMID:18408721
- Skint11 (selection and upkeep of intraepithelial T cells 11): (TS28, RT-PCR) PMID:18408721
- Skint2: (TS28, RT-PCR) PMID:18408721
- Skint3: (TS28, RT-PCR) PMID:18408721
- Skint4: (TS28, RT-PCR) PMID:18408721
- Skint7: (TS28, RT-PCR) PMID:18408721
- Skint8: (TS28, RT-PCR) PMID:18408721
- Skint9: (TS28, RT-PCR) PMID:18408721
- Slain1: (TS28, northern) PMID:16546155; (TS28, RT-PCR) PMID:20563991; 1 more
- Slbp: (TS28, RT-PCR) PMID:26159997
- Slc11a1: (TS28, RT-PCR)
- Slc18a1: (TS28, RT-PCR)
- Slc19a1: (TS28, RT-PCR) PMID:12466854
- Slc1a1: (TS28, RT-PCR)
